# decreased cellular sensitivity to X-ray irradiation

Organism: Mus musculus
Source: Mouse Genome Informatics, Mammalian Phenotype annotations of single-gene genotypes

decreased incidence of cell death following exposure to X-ray irradiation

Genes whose perturbation gives this phenotype (2):
- H1f2 (H1.2 linker histone, cluster member): H1f2<tm1Ais>/H1f2<tm1Ais> PMID:14505568
- Pmaip1 (phorbol-12-myristate-13-acetate-induced protein 1): Pmaip1<tm1Ttg>/Pmaip1<tm1Ttg> PMID:12952892

Identifier: MP:0004587
Synonyms: decreased cellular susceptibility to X-ray irradiation; increased cellular resistance to X-ray irradiation; reduced cellular sensitivity to X-ray irradiation
Parent terms: is a decreased cellular sensitivity to ionizing radiation induced cell death
